Parapsoriasis
Homo sapiens, DisGeNET, all sources

UMLS: C0030491
Class: Disease or Syndrome

Score 0.3 or more (2):
HLA-A, HLA-E

Score below 0.1, mostly text-mined (8):
- ANPEP (alanyl aminopeptidase, membrane)
- GNAS (GNAS complex locus)
- IL4 (interleukin 4)
- IL15 (interleukin 15)
- SYCP1 (synaptonemal complex protein 1)
- TP53 (tumor protein p53)
- CTDSP1 (CTD small phosphatase 1)
- SCPEP1 (serine carboxypeptidase 1)
